# neuron fate specification

Organism: Homo sapiens
Source: miEAA, miRPathDB GO Biological process mature

microRNAs (3):
- hsa-miR-128-1-5p
- hsa-miR-128-2-5p
- hsa-miR-6740-5p
